sensory perception of light stimulus (GO:0050953)
Drosophila melanogaster, FlyEnrichr library GO Biological Process GeneRIF Predicted zscore

Set type: genes predicted for the term from their co-expression with genes already linked to it

Genes (118):
- cry (cryptochrome)
- Shal (Shaker cognate l)
- Lgr1 (Leucine-rich repeat-containing G protein-coupled receptor 1)
- retinin (retinin)
- ninaB (neither inactivation nor afterpotential B)
- ths (thisbe)
- Loxl2 (Lysyl oxidase-like 2)
- Pdh (Photoreceptor dehydrogenase)
- Klp64D (Kinesin-like protein at 64D)
- Synj (Synaptojanin)
- Pkn (Protein kinase N)
- Hs3st-A (Heparan sulfate 3-O sulfotransferase-A)
- Arr2 (Arrestin 2)
- Pdfr (Pigment-dispersing factor receptor)
- Tace (tace)
- Nlg2 (Neuroligin 2)
- Cadps (Calcium-dependent secretion activator)
- CRMP (Collapsin Response Mediator Protein)
- nwk (nervous wreck)
- bchs (blue cheese)
- hook (hook)
- t (tan)
- Lis-1 (Lissencephaly-1)
- Appl (beta amyloid protein precursor-like)
- dsb (debris buster)
- CASK (CASK)
- Actbeta (Activin-beta)
- Syt1 (Synaptotagmin 1)
- Cds (CDP-diacylglycerol synthase)
- fred (friend of echinoid)
- Nep3 (Neprilysin 3)
- inaD (inactivation no afterpotential D)
- Schip1 (Schwannomin interacting protein 1)
- ninaE (neither inactivation nor afterpotential E)
- gl (glass)
- unc-104 (uncoordinated-104)
- fwe (flower)
- alphaSnap (alpha Soluble NSF attachment protein)
- bdl (borderless)
- Amph (Amphiphysin)
- Cam (Calmodulin)
- cpo (couch potato)
- trpl (transient receptor potential-like)
- cpx (complexin)
- Fbxl4 (F box and leucine-rich-repeat gene 4)
- comt (comatose)
- Nep4 (Neprilysin 4)
- chn (charlatan)
- ninaC (neither inactivation nor afterpotential C)
- CarT (Carcinine transporter)
- chp (chaoptin)
- stmA (stambha A)
- Rh6 (Rhodopsin 6)
- tim (timeless)
- dlg1 (discs large 1)
- Ggamma1 (G protein gamma subunit 1)
- Usp8 (Ubiquitin specific protease 8)
- wit (wishful thinking)
- inaE (inactivation no afterpotential E)
- Oda (Ornithine decarboxylase antizyme)
- Sik2 (Salt-inducible kinase 2)
- shi (shibire)
- anchor (anchor)
- Vha100-1 (Vacuolar H[+] ATPase 100kD subunit 1)
- Mhcl (Myosin heavy chain-like)
- trp (transient receptor potential)
- Dfd (Deformed)
- robo3 (roundabout 3)
- Galphaq (G protein alpha subunit q)
- Culd (CUB and LDLa domain)
- Nrx-1 (Neurexin 1)
- lqf (liquid facets)
- futsch (futsch)
- Oamb (Octopamine receptor in mushroom bodies)
- SPE (Spatzle-Processing Enzyme)
- Scgbeta (Sarcoglycan beta)
- brp (bruchpilot)
- Cow (Carrier of Wingless)
- sgg (shaggy)
- Tusp (tusp)
- Mob2 (Mob2)
- per (period)
- tau (tau)
- tow (target of wingless)
- Irk2 (Inwardly rectifying potassium channel 2)
- rdgB (retinal degeneration B)
- Adh (Alcohol dehydrogenase)
- slgA (sluggish A)
- sdt (stardust)
- Rab3 (Rab3)
- Pph13 (PvuII-PstI homology 13)
- Aplip1 (APPL-interacting protein 1)
- Rh7 (Rhodopsin 7)
- wnd (wallenda)
- Sidpn (similar to Deadpan)
- Ank2 (Ankyrin 2)
- Kap3 (Kinesin associated protein 3)
- List (Lithium-inducible SLC6 transporter)
- stops (slow termination of phototransduction)
- Pde6 (Phosphodiesterase 6)
- norpA (no receptor potential A)
- Lar (Leukocyte-antigen-related-like)
- loqs (loquacious)
- Ace (Acetylcholine esterase)
- rut (rutabaga)
- Plc21C (Phospholipase C at 21C)
- Lpin (Lipin)
- Syt4 (Synaptotagmin 4)
- repo (reversed polarity)
- nSyb (neuronal Synaptobrevin)
- 5-HT2B (5-hydroxytryptamine (serotonin) receptor 2B)
- eys (eyes shut)
- Synd (Syndapin)
- ltl (larval translucida)
- app (approximated)
- Syn (Synapsin)
- Snap25 (Synaptosomal-associated protein 25kDa)
- Rh5 (Rhodopsin 5)
